# actin filament bundle

Organism: Arabidopsis thaliana
Source: Gene Ontology annotations
Aspect: cellular component
Evidence codes: IBA biological aspect of ancestor

An assembly of actin filaments that are on the same axis but may be oriented with the same or opposite polarities and may be packed with different levels of tightness.

Genes annotated directly: is active in, IBA (5):
FIM1, AT5G55400, AT5G48460, FIM5, AT2G04750

Identifier: GO:0032432
Parent terms: is a cellular anatomical structure; part of actin cytoskeleton
